Gene list: laminin-1 complex
Species: Homo sapiens
Database: Harmonizome dataset COMPARTMENTS Curated Protein Localization Evidence Scores
Description: A laminin complex composed of alpha1, beta1 and gamma1 polypeptide chains. (Gene Ontology, GO_0005606)
Set type: cellular component
Association: protein-cellular component associations by integrating evidence from manual literature curation
Measurement: association by literature curation

Genes (7):
- LAMB1 (laminin subunit beta 1)
- LAMC1 (laminin subunit gamma 1)
- LAMA1 (laminin subunit alpha 1)
- LAMA2 (laminin subunit alpha 2)
- LAMA3 (laminin subunit alpha 3)
- LAMA4 (laminin subunit alpha 4)
- LAMA5 (laminin subunit alpha 5)
